Therapeutic Target Database, successful target

Drugs by highest clinical status
Approved: Eltrombopag (agonist); Revolade/Promacta (agonist); Lusutrombopag (agonist); AS-1670542 (agonist); Romiplostim (modulator)
Phase 2: LGD-4665 (agonist)
Phase 1: NIP-004 (agonist); BVI-007 (antagonist)
Discontinued in Phase 3: RhTPO (agonist)
Discontinued in Phase 1: Totrombopag (agonist)
Terminated: Promegapoietin (modulator)
Investigative: SB-559457 (agonist); STS-T4 (agonist); ThromboMer (modulator); RI-TPO (modulator); HL-034 (antagonist); SE-ET-TP020d (modulator); Non-peptide TPO mimics (modulator)

Function: May represent a regulatory molecule specific for TPO-R-dependent immune responses. Receptor for thrombopoietin that acts as a primary regulator of megakaryopoiesis and platelet production.
Class: Cytokine receptor
Synonyms: TPOR; TPO-R; Proto-oncogene c-Mpl; Myeloproliferative leukemia protein; CD110 antigen; CD110; C-mpl
Gene: MPL
Target: Thrombopoietin receptor (MPL)
